Organism: Gallus gallus
Source: miEAA, miRBase Chromosomes mature

microRNAs (1):
gga-miR-6662-3p

microRNA set: AADN04006382.1
